# secretin receptor activity

Organism: Macaca mulatta
Source: Gene Ontology annotations
Aspect: molecular function
Evidence codes: IBA biological aspect of ancestor; IEA electronic annotation

Combining with secretin to initiate a change in cell activity.

Genes annotated directly (1):
- SCTR (secretin receptor): enables, IBA; IEA

Identifier: GO:0015055
Parent terms: is a G protein-coupled receptor activity
